Organism: Homo sapiens
Source: MSigDB 2026.2.Hs, Human Phenotype Ontology

Members (117):
ADAM22, ADAR, AIMP2, AP1S2, ARV1, ASXL1, ASXL3, ATIC, ATP6V0A2, ATP6V0C, ATP6V1A, ATP6V1E1, ATXN7L3, BORCS8, BUB1B, CACNA2D1, CCDC88A, CDKL5, CHD8, CLIC2, CRPPA, DHRSX, DIAPH1, DMXL2, DPH5,
DPM3, DPYD, ELOVL4, EMC1, ERCC6, EXOSC5, FAR1, FDXR, FGF12, FGFR3, FH, FKRP, FKTN, GAD1, GRIN1, GTPBP2, GUF1, HSPD1, IDS, IER3IP1, IFIH1, INPP4A, JKAMP, KCNJ6, LARGE1,
LONP1, LSM11, MCCC1, MECP2, MED23, MRAP, NACC1, NAPB, NDE1, NGLY1, NSF, NUP133, OCLN, OFD1, PAFAH1B1, PCDH12, PCDH19, PDHA1, PIGA, PIGG, PIGP, PIGU, PIK3R2, POMGNT1, POMT1,
POMT2, PRPS1, PRUNE1, PUS3, RAB18, RNASEH2A, RNASEH2B, RNASEH2C, RNF113A, RNF13, RNU2-2, RNU7-1, SAMHD1, SCN1A, SCN8A, SEPSECS, SETD1B, SLC1A2, SLC39A8, SLC9A6, SMS, SPTAN1, ST3GAL3, STRA6, STXBP1,
SYNJ1, TBC1D20, TBCD, TBCK, THAP11, TRAPPC4, TREX1, UBTF, UGP2, UNC13A, UNC80, VARS1, VPS53, WARS2, WASHC4, WDR45B, ZNHIT3

Gene list: HP_PROFOUND_INTELLECTUAL_DISABILITY
Profound intellectual disability. Profound intellectual disability (ID) is defined as a type of ID characterized by profoundly sub-average adaptive functioning and intellectual functioning, with an intelligence quotient (IQ) below 20. [https://orcid.org/0000-0002-0736-9199]
Exact source: HP:0002187
